# mmu-miR-680

Organism: Mus musculus
Source: RegNetwork

Targets (275):
4833439L19Rik 4930513N10Rik Abl2 Acsl4 Acvr1 Adgra2 Adgrl1 Ammecr1l Ankfy1 Apex2 App Aqp1 Areg Arf6 Arhgap15 Arid1a Aspscr1 Atat1 Atp6v1g1 Atxn2l Aup1 Azin2 Bcl9l Bnip3l Brca1
Camkv Ccdc160 Ccn4 Ccn5 Cd164 Celsr3 Chchd4 Chl1 Clip3 Clmn Clxn Cnpy4 Coro2b Creld1 Csmd1 Csnk1g1 Cuedc1 Cyth2 D630045J12Rik Dclk3 Dcun1d3 Ddah2 Dlg2 Dnajb11 Dolpp1
Dph2 Dpysl5 Ednrb Eefsec Efna5 Egln3 Elapor1 Elavl1 Enah Ephb1 Ephb3 Ergic1 F3 Fam171a1 Fastkd3 Fbxl14 Fbxo41 Fbxo44 Fbxw17 Fcgbp Fgd3 Fgfbp3 Fgfr2 Fiz1 Fkbp8
Fosl1 Foxc2 Gas7 Gdpd5 Gem Gnb1 Gpc5 Gpr137 Gprasp1 Grik5 Grm1 Gsg1l Gxylt1 H13 Hapstr1 Hbegf Hc Hdhd2 Hif1an Hmgb3 Hnf1b Hpn Hyal2 Igf2bp3 Il33
Ipcef1 Iqsec2 Itm2b Itpr2 Itsn2 Jph3 Kat6a Kcnk2 Kcnq2 Kcnu1 Kif13a Klhdc10 Klhl42 Kmt5a L1cam Larp6 Ldb1 Lig1 Lmcd1 Lrrc8d Lrrfip1 Lrrn2 Lrrtm2 Lyn Macir
Mad2l1bp Mast1 Max Mbnl2 Mcc Med1 Meis1 Mfsd2b Mien1 Mll2 Mobp Morf4l2 Ms4a2 Mtcp1 Muc20 Myh10 Myo18a Nek3 Nell1 Neurl1b Nfib Nlgn2 Nmnat3 Nnat Nol4l
Nos3 Nup35 Nutf2 Oser1 P4ha2 Padi1 Pak3 Papola Parp9 Pbrm1 Pbx2 Pcna Pdap1 Pdzd11 Pea15a Pik3r1 Plac1 Plcb2 Plcg1 Plxna3 Plxnb1 Pold4 Polg Pomgnt1 Ppfia3
Ppp1cc Ppp2r5c Ppp6r1 Ppt2 Preb Prl2b1 Prl8a6 Prx Psg22 Psg27 Psg28 Pspc1 Pvt1 R3hdm1 Rad54l2 Ranbp3l Rap1gap2 Rasgef1a Rem2 Rfc3 Rfx3 Rgs16 Rictor Rimbp3 Rnf144a
Rnf44 Rrp12 Rsbn1 Rwdd4a Sart3 Scaf8 Sdk1 Sec24b Selenoi Sephs1 Septin7 Serbp1 Serpinf2 Sgms1 Sh3kbp1 Skp2 Slc16a10 Slc25a38 Slc35a2 Slc4a7 Slc6a8 Sln Smim26 Sox9 Spaca1
Spcs2 Srrm3 Srsf2 Ssbp3 Stc1 Stim1 Stk38 Stmn1 Susd6 Suv39h1 Taf1c Tanc2 Tceanc2 Tef Tet3 Thoc2 Timm50 Tk2 Tmem260 Tmem87b Tmprss6 Tnks2 Tns2 Traf3ip2 Trim24
Tsc1 Ttc39b Ttll5 Ttr Tyrobp Ube2k Ublcp1 Ust Vamp8 Vash1 Vma22 Wrn Wwp2 Xirp2 Xpo7 Zbtb4 Zdhhc9 Zfp385a Zfp410 Zfp523 Zfp652 Zfp784 Zfp91 Zfr Zmynd11
